Phenotype: normal centromere clustering at nuclear periphery during vegetative growth
Species: Schizosaccharomyces pombe
Database: PomBase single-locus phenotype annotations
Description: A cell phenotype observed in the vegetative growth phase of the life cycle in which the localization of centromeres and associated kinetochores into a cluster at the nuclear periphery is normal (i.e. indistinguishable from wild type). Centromere-kinetochore complexes normally cluster near the old spindle pole body during interphase of the mitotic cell cycle.
Identifier: FYPO:0001870
Synonyms: normal centromere clustering at nuclear periphery during interphase of mitotic cell cycle; normal centromere clustering at nuclear periphery during mitotic cell cycle
Parent terms: is a normal cellular process during vegetative growth; is a chromosome region localization phenotype during vegetative growth

Genes whose perturbation gives this phenotype (13):
- alp4 (gamma tubulin complex GCP2 subunit Alp4): alp4-C(566-784) (partial_amino_acid_deletion, Overexpression, microscopy) PMID:16611238
- bqt4 (integral nuclear inner membrane protein Bqt4): bqt4delta (deletion, microscopy) PMID:37970674
- ccp1 (CENP-A histone disassembly chaperone Ccp1): ccp1delta (deletion, microscopy) PMID:27666591
- clr4 (histone lysine H3-K9 methyltransferase (Suv39) Clr4): clr4-S5 (unknown, Not assayed or wild type, microscopy) PMID:8937982
- csi2 (protein Csi2): csi2delta (deletion, microscopy) PMID:25253718
- ima1 (inner nuclear membrane protein Ima1): ima1delta (deletion, microscopy) PMID:21880100; ima1delta (deletion, microscopy) PMID:23669133
- lem2 (LEM domain nuclear inner membrane protein Heh1/Lem2): lem2-K7R (amino_acid_mutation, Not assayed or wild type, microscopy) PMID:37970674
- pku70 (Ku domain protein Pku70): pku70delta (deletion, microscopy) PMID:23084836
- pku80 (Ku domain protein Pku80): pku80delta (deletion, microscopy) PMID:23084836
- pmt3 (small ubiquitin-like modifier pmt3): pmt3+ (wild_type, Overexpression, microscopy) PMID:37970674; pmt3delta (deletion, microscopy) PMID:10567589
- rik1 (CLRC ubiquitin ligase complex WD repeat protein Rik1): rik1- (unknown, Not assayed or wild type, microscopy) PMID:12928332; rik1::LEU2 (disruption, Null, microscopy) PMID:8937982
- swi6 (heterochromatin (HP1) family chromodomain protein Swi6): swi6::his1 (disruption, Not assayed or wild type, microscopy) PMID:8937982
- ulp1 (SUMO deconjugating enzyme Ulp1): ulp1+ (wild_type, Overexpression, microscopy) PMID:37970674
